Organism: Homo sapiens
Source: Harmonizome dataset DisGeNET Gene-Disease Associations
Set type: disease
Association: gene-disease associations curated from genetic association studies
Measurement: genetic association by data aggregation from genome-wide association and other genetic association studies

Genes (9):
- BDNF (brain derived neurotrophic factor)
- IFNG (interferon gamma)
- JAK2 (Janus kinase 2)
- KIAA0319 (KIAA0319)
- MAPT (microtubule associated protein tau)
- PTGS2 (prostaglandin-endoperoxide synthase 2)
- SLC19A3 (solute carrier family 19 member 3)
- SMUG1 (single-strand-selective monofunctional uracil-DNA glycosylase 1)
- TKT (transketolase)

Set: Wernicke Encephalopathy
Link: https://www.disgenet.org/browser/0/1/0/C0043121
